Organism: Sus scrofa
Source: Gene Ontology annotations
Aspect: molecular function
Evidence codes: IBA biological aspect of ancestor; IEA electronic annotation

Genes annotated directly (1):
- ENOPH1 (enolase-phosphatase 1): enables, IEA; IBA

GO term: acireductone synthase activity
Catalysis of the reactions:5-methylsulfanyl-2,3-dioxopentyl phosphate + H2O = 1,2-dihydroxy-5-(methylsulfanyl)pent-1-en-3-one + phosphate.
Identifier: GO:0043874
Parent terms: is a phosphatase activity
